NDST3
Homo sapiens, miEAA, miRTarBase mature

microRNAs (20):
hsa-miR-1268a, hsa-miR-1268b, hsa-miR-1537-5p, hsa-miR-323a-5p, hsa-miR-335-5p, hsa-miR-3664-3p, hsa-miR-4267, hsa-miR-4268, hsa-miR-4433a-3p, hsa-miR-4687-3p, hsa-miR-4695-5p, hsa-miR-4768-3p, hsa-miR-548c-3p, hsa-miR-665, hsa-miR-6736-3p, hsa-miR-7974, hsa-miR-7977, hsa-miR-876-3p, hsa-miR-889-5p, hsa-miR-941
